# islet amyloid polypeptide processing

Organism: Rattus norvegicus
Source: Gene Ontology annotations
Aspect: biological process
Evidence codes: IMP mutant phenotype

The formation of mature islet amyloid polypeptide (IAPP) by posttranslational processing of pro-islet amyloid polypeptide (pro-IAPP).

Genes annotated directly (1):
- Pcsk2 (proprotein convertase subtilisin/kexin type 2): involved in, IMP PMID:15983213

Identifier: GO:0034231
Synonyms: IAPP formation; IAPP processing; islet amyloid peptide formation; islet amyloid peptide processing
Parent terms: is a peptide hormone processing
